Organism: Homo sapiens
Source: Harmonizome dataset DISEASES Experimental Gene-Disease Association Evidence Scores
Set type: disease
Association: gene-disease associations by integrating evidence from experimental studies
Measurement: genetic association by data aggregation from genome-wide association and other genetic association studies

Genes (4):
SLK, TNRC6B, BET1L, IGF1

Set: uterine fibroid
A benign tumor derived from smooth muscle tissue, also known as a fibroid tumor. They rarely occur outside of the UTERUS and the GASTROINTESTINAL TRACT but can occur in the SKIN and SUBCUTANEOUS TISSUE, probably arising from the smooth muscle of small blood vessels in these tissues.. A benign smooth muscle neoplasm arising from the body of the uterus. It is characterized by the presence of spindle cells with cigar-shaped nuclei, interlacing fascicles, and a whorled pattern.|An uncommon benign neoplasm arising from the bone. It is characterized by the presence of spindle-shaped or stellate chondrocytes, a lobulated growth pattern, myxoid stroma formation, and sometimes multinucleated giant cells. It has been associated with chromosomal rearrangement of 6q13 and 6q25 bands. The most common clinical symptom is mild, localized pain. (Experimental Factor Ontology, EFO_0000731)
